Transcription factor: ZNF662 (zinc finger protein 662)
Species: Homo sapiens
Database: ChEA3 tissue library, ovary
Content: genes co-expressed with the factor in samples of this tissue

Co-expressed genes (300):
RP11-15G8.1, RP4-701O16.5, CNOT2, RP11-65N13.6, TAS2R39, RP11-346I3.2, GEMIN6, ZNF766, FAAP24, RPL32P3, KLRK1, GPM6A, HMGB3P11, DSC2, ACTG1P4, RP11-629F19.1, MARCKSL1P2, TRIM22, SIGLEC9, MISFA, RPL36AP48, AL023806.1, HTR5BP, NANOG, KB-1980E6.2,
SRRM4, NME7, PRAMEF18, TTLL5, AC005040.3, HMGB3P22, BNIP3P41, IGHV1OR16-2, MIPEPP1, RP11-345E19.2, CKAP2L, RSKR, MYL6P4, RP1-13D10.2, ZNF302, RP11-383G6.4, RCBTB2P1, SEPTIN12, RP11-318K12.1, AC073065.3, RP11-497J7.4, RP11-465I4.3, RP11-123C21.2, LRRC69, NIPSNAP3B,
CDRT15P5, RP11-434C1.6, OR7E35P, RP11-210K20.6, ZNF667, CH17-64J14.4, CTD-2315A10.2, SLC10A2, RP11-187E13.3, HNRNPA1P28, IGKV1D-42, MAGEB10, AC074141.3, RP11-25J3.2, RP11-216N21.1, MAPRE1P1, OR4A7P, ACTG1P23, RP11-420O16.2, RP11-192M23.1, CTD-2593A12.3, THAP12P4, RP11-323K10.1, RP11-504E21.1, RP11-560B16.5,
HMGB1P17, HTN1, CTD-2299E8.1, AC005307.3, GALP, OR56A7P, MLECP1, MAGEE2, OR4A43P, AKR1B1P2, ADAM20P3, GOLGA6L22, RP11-485B17.10, HNRNPKP1, CTC-490E21.13, RP11-758H6.1, RP11-391J13.1, IGHV3-75, RPSAP68, SSR1P2, RP6-127F18.2, DDX11L8, ASS1P5, NECAP1P2, RGSL1,
H3P38, OR7E26P, AL590763.5, BRD9P1, RP11-400G3.3, EI24P3, OR4D5, RP3-391O22.3, RP11-487I5.4, MBL3P, NPFFR1, TCEAL5, MTHFD2P7, WDR93, CNPY1, DHRS7C, MTATP6P4, AC241377.1, RP11-777B9.1, CFAP65, ASB4, CCKAR, RP11-440D17.2, ANKRD62, POLR2J2,
SAP18P3, PROX1, SCGB3A2, SHOX, RPS4XP14, OR3A3, AP001425.14, CHRM5, CFAP251, ORC4, RP11-430G17.1, API5P1, RP11-737O24.3, SPACA5, XRCC6P2, SLC44A3, SNX22, RP11-1003J3.1, ARHGAP23P1, IQUB, CCDC90B, GXYLT1P3, OPRPN, PEBP4, CHRM1,
SIGLECL1, RP11-1167A19.6, CICP9, AC007237.2, KRT16P1, LY9, CA5A, GXYLT1P4, TCERG1L, SLC18A1, RP11-2I17.1, RP4-673D20.3, TRAV10, RP11-631M21.7, OR2W5, MOXD2P, ZNF566, CTD-2311M21.2, DBIL5P2, SLC25A53, RP11-147B8.4, RP11-314N2.2, RP11-546B8.3, RP11-608O8.2, LRRC36,
HNRNPLP1, AC000367.1, PSG2, INCA1, SPATA4, MPHOSPH9, RP11-794C22.2, MTRFR, SCRG1, OR7A3P, PADI4, AC091493.1, FNBP1P1, SMIM2, RELCH, CD300E, RP3-486D24.1, ROPN1B, NAP1L6P, LRRC34, FOXN1, RP11-350G24.2, ACTL11P, CDKL1, ZNF670-ZNF695,
NBPF22P, NHLH1, CLEC1B, GAPDHP24, CPEB1, SULT1B1, AC004076.9, TTLL2, RP11-484L7.1, GNG7, RP11-697N18.2, RP11-277J24.1, HNRNPA1P40, TMEM182, MAN1C1, GPR42, UPP2, PRELP, CEP43, RP11-624D20.1, FAM149B1P1, MDGA2, ZNF814, BRCC3P1, PGBD4P2,
BCL7B, PLA2G4D, POM121L4P, ADCY2, RBMX2P5, CDH9, SUCLA2P2, COL28A1, ALG11, KCNS2, ZNF578, MTCO3P16, SLC4A1, CCDC148, PRAMEF1, RHD, PKD1L3, DRC11, KCNH7, SUMO2P1, CTB-23I7.3, INSC, OLA1P2, CSAG2, SLC25A48,
OR10J8P, SETD6, TMEM105, FTO, RABL2B, RP11-24B13.2, SPATA31G1, PRSS1, INO80C, LPAR4, LRCH3, KCNJ2, TBR1, KCTD6, TLCD2, TEX26, RPGRIP1L, APOBEC3C, RP11-381O7.3, KLLN, CCT3, ZNF789, GDNF, FTHL17, RAB6D,
PGAM1P11, GAPDHP58, CYP4F8, ARHGAP15, RP11-334L9.1, HVCN1, CPA1, TEP1, RP1-296G17.3, DDO, KRT18P55, LIN52, RUNDC3A, RP3-525L6.2, GSDMA, CFAP54, VN1R21P, GUSBP8, PLEKHM3, MKRN4P, LLNLF-187D8.1, EML6, NCALD, CATSPERB, SRRM5
